early larval arrest WBPhenotype:0000055
Caenorhabditis elegans, WormEnrichr library Phenotypes WormBase 2018

Set type: genes associated with a phenotype

Genes (243):
rpl-8, tin-9.2, let-75, ampd-1, rpt-6, sbp-1, lin-38, mtm-1, rps-3, let-274, rps-27A, rps-19, fars-1, T10B5.3, rps-5, aha-1, nsun-1, sams-1, exos-9, nol-14, crn-5, mrpl-10, F30A10.9, rps-2, nath-10,
dnj-21, rpl-5, let-464, lpd-2, F54D1.6, Y94H6A.5, rpoa-1, sox-2, mrpl-41, W09C5.1, rps-24, rps-11, ceh-6, cacn-1, prp-40, let-502, rpb-3, let-392, ptr-2, mrpl-35, glrx-5, let-276, sdc-2, algn-11, rsr-1,
unc-70, F09E5.11, ncbp-1, F10E7.6, nol-56, nol-58, Y23H5B.5, nars-1, rpl-30, C18A3.3, eya-1, rps-15A, uaf-1, let-388, F54D5.5, T01C3.11, R07E5.7, let-381, C36B1.14, let-530, acs-1, soap-1, puf-12, ntl-3, K04G7.1,
wdr-12, let-418, vtip-1, rib-2, xbp-1, ykt-6, ifa-1, nifk-1, frh-1, Y54E10BR.2, let-398, toe-1, sre-23, T01G5.8, nhr-23, tars-1, tnc-2, rha-2, mrps-31, ZK637.18, F13H8.2, ccdc-55, rps-3A, ant-1.1, apm-1,
ceh-43, utp-14, rol-3, rps-7, let-542, nuo-2, rps-12, rps-15, Y111B2A.12, vab-23, sptl-1, ndab-1, Y45F10D.7, B0250.3, ins-17, C32E12.4, rpl-18, let-284, ndus-8, prx-14, rsr-2, rrp-1, rrsr-1, rps-20, eif-4A3,
hsp-6, pmt-2, wts-1, ddx-27, hsp-1, rpac-40, egl-43, F53F4.11, nol-6, npp-16, rpc-1, rpb-5, rml-4, let-376, let-394, ZK1127.5, ddx-15, atf-6, rps-18, rps-17, let-390, nol-16, rpl-11.2, wwp-1, rpb-7,
nog-1, rpl-35, cdgs-1, sor-1, mrps-28, rps-13, ndab-2, Y37H9A.5, snpc-4, C37H5.5, kel-1, ahcy-1, F23H11.5, F53A3.7, knl-2, let-524, C16C10.8, let-273, Y54E10A.10, enpl-1, tnt-4, odd-2, pst-1, elo-5, rps-26,
ptr-10, sacm-1L, mboa-6, let-522, F44G4.1, let-363, rps-21, rps-29, rps-8, let-86, rsp-2, pab-1, rpl-21, dbr-1, tin-44, rps-16, let-282, gob-1, ZK1127.4, T06E6.1, asd-2, rpl-14, rnf-121, prpf-4, cir-1,
nssp-7, rps-27, exos-4.1, let-611, unc-103, Y43D4A.10, lpd-6, T07A9.14, ceh-20, let-657, mtch-1, let-539, hsp-90, C46G7.1, let-659, atp-3, gfm-1, F26E4.4, let-391, rpb-2, ceh-22, mrps-23, ama-1, rps-9, inx-6,
penr-1, let-393, tbx-2, exos-8, nol-10, odd-1, lim-7, prx-3, lin-9, rps-23, teg-4, rps-10, let-764, mlt-8, stn-1, D2030.3, rpsa-1, F55F8.2
